GO term: response to interleukin-12
Species: Sus scrofa
Database: Gene Ontology annotations
Description: Any process that results in a change in state or activity of a cell or an organism (in terms of movement, secretion, enzyme production, gene expression, etc.) as a result of an interleukin-12 stimulus.
Identifier: GO:0070671
Synonyms: response to IL-12
Parent terms: is a response to cytokine
Child terms with annotated genes: cellular response to interleukin-12 (6)
Aspect: biological process
Evidence codes: IEA electronic annotation

Genes annotated directly (3):
- JAK2 (Janus kinase 2): involved in, IEA
- NFKBIZ (NFKB inhibitor zeta): involved in, IEA
- TICAM2 (TIR domain containing adaptor molecule 2): involved in, IEA

Further genes annotated to more specific terms (5):
CD47, IL12A, IL12B, IL12RB2, TYK2
